Branchiostoma belcheri: curated Gene Ontology annotations
Source: UniProt-GOA
Evidence codes: IDA direct assay; IMP mutant phenotype; ISS sequence or structural similarity; NAS non-traceable author statement; TAS traceable author statement

cytoplasm (cellular component, GO:0005737)
- RPS21 (Small ribosomal subunit protein eS21): located in, ISS

endoplasmic reticulum membrane (cellular component, GO:0005789)
- SEC61G (Protein transport protein Sec61 subunit gamma): located in, ISS

extracellular region (cellular component, GO:0005576)
- Q86QN6 (Big defensin): located in, ISS

membrane (cellular component, GO:0016020)
- OPN4 (Melanopsin): located in, IDA PMID:15936279

nucleus (cellular component, GO:0005634)
- RIPPLY (Protein ripply): located in, ISS

plasma membrane (cellular component, GO:0005886)
- OPN4: located in, ISS

rough endoplasmic reticulum (cellular component, GO:0005791)
- RPS21: located in, ISS

sno(s)RNA-containing ribonucleoprotein complex (cellular component, GO:0005732)
- Q8I7X7 (H/ACA ribonucleoprotein complex subunit 2-like protein): part of, ISS

telomerase holoenzyme complex (cellular component, GO:0005697)
- Q8I7X7: part of, ISS

ATP hydrolysis activity (molecular function, GO:0016887)
- Q93130 (Actin, muscle): enables, ISS
- Q93129 (Actin, cytoplasmic): enables, ISS

G protein-coupled photoreceptor activity (molecular function, GO:0008020)
- OPN4: enables, IDA PMID:15936279

ribosome binding (molecular function, GO:0043022)
- SEC61G: enables, ISS

transmembrane protein transporter activity (molecular function, GO:0008320)
- SEC61G: enables, ISS

G protein-coupled receptor signaling pathway (biological process, GO:0007186)
- OPN4: involved in, IDA PMID:15936279

defense response to Gram-negative bacterium (biological process, GO:0050829)
- Q86QN6: involved in, ISS

defense response to Gram-positive bacterium (biological process, GO:0050830)
- Q86QN6: involved in, ISS

defense response to fungus (biological process, GO:0050832)
- Q86QN6: involved in, ISS

mesoderm development (biological process, GO:0007498)
- TWIST (Twist-related protein): involved in, NAS PMID:9520323

negative regulation of cell differentiation (biological process, GO:0045596)
- TWIST: involved in, NAS PMID:9520323

phototransduction (biological process, GO:0007602)
- OPN4: involved in, TAS PMID:15936279

protein targeting to ER (biological process, GO:0045047)
- SEC61G: involved in, ISS

rRNA pseudouridine synthesis (biological process, GO:0031118)
- Q8I7X7: involved in, ISS

somitogenesis (biological process, GO:0001756)
- RIPPLY: involved in, IMP PMID:16326386

telomere maintenance via telomerase (biological process, GO:0007004)
- Q8I7X7: involved in, ISS
